microRNA set: regulation of membrane potential
Species: Mus musculus
Database: miEAA, miRPathDB GO Biological process mature

microRNAs (3):
mmu-miR-142a-5p, mmu-miR-16-5p, mmu-miR-186-5p
